Fibrosarcoma
Homo sapiens, Harmonizome dataset CTD Gene-Disease Associations

Link: http://ctdbase.org/detail.go?type=disease&acc=MESH:D005354
Set type: disease
Association: gene-disease associations by manual literature curation
Measurement: association by literature curation

Genes (47):
NF1, CCL2, CTNNB1, TP53, CCNB1, MMP3, SERPINE1, CAPN2, PPARA, CDKN1A, XIAP, HSPA1A, CDH1, CCN4, LGALS3, HMOX1, CCL5, TIMP1, NFKBIA, CYP1A1, UGT1A9, GADD45A, VEGFA, FHIT, UGT1A6,
IGF1R, EGR1, FAS, IL1B, IL1A, PLAU, AKT1, CYP1A2, SRC, FOS, NGF, EGFR, MKI67, JUNB, TOP2A, FGF7, IL18, BAD, MAPK8, CYP1B1, RELA, AKT2
